Organism: Dictyostelium discoideum
Source: Gene Ontology annotations
Aspect: biological process
Evidence codes: IBA biological aspect of ancestor; IEA electronic annotation; ISS sequence or structural similarity

Genes annotated directly (5):
- atp5D (ATP synthase F1 delta): involved in, IEA; ISS; IBA
- DDB_G0268360 (hypothetical protein): involved in, IEA
- atp5b (ATP synthase beta chain, mitochondrial): acts upstream of or within, ISS | involved in, IEA; ISS
- atp5O (mitochondrial F1 complex ATP synthase, O subunit): involved in, IEA
- atp5e (ATP synthase epsilon chain, mitochondrial): involved in, IEA

Genes annotated directly: involved in, IEA; IBA (4):
atp1, atp5C1, atp6, atp9

GO term: proton motive force-driven ATP synthesis
The chemical reactions and pathways resulting in the formation of ATP driven by transport of protons across a membrane to generate an electrochemical gradient (proton-motive force).
Identifier: GO:0015986
Parent terms: is a ATP biosynthetic process
Child terms with annotated genes: proton motive force-driven mitochondrial ATP synthesis (3)
